DDX4 (Homo sapiens): relations recorded in curated interaction databases

DDX4 interacts with CAND1 (IntAct/BioGRID) [PMID 21145461]; CHMP4C (BioGRID) [PMID 31586073]; CIT (BioGRID) [PMID 31586073]; CUL3 (IntAct/BioGRID) [PMID 21145461]; DCUN1D1 (IntAct/BioGRID) [PMID 21145461]; HEXIM1 (BioGRID) [PMID 29845934]; KIF14 (BioGRID) [PMID 31586073]; KIF20A (BioGRID) [PMID 31586073]; MARCHF5 (BioGRID) [PMID 32877691]; MEPCE (BioGRID) [PMID 29845934]; MIB1 (BioGRID) [PMID 31462741]; MYCN (BioGRID) [PMID 35013218]; PIWIL2 (HPRD) [PMID 14736746]; PLEKHA4 (BioGRID) [PMID 31091453]; RANBP9 (BioGRID/HPRD) [PMID 14648869, 27622290]; RND3 (BioGRID) [PMID 31871319]; SMAD3 (BioGRID) [PMID 18729074]; SPSB1 (BioGRID) [PMID 20561531]; SPSB2 (BioGRID) [PMID 20561531]; SPSB4 (BioGRID) [PMID 20561531]; SRC (IntAct/BioGRID) [PMID 17868192]; STK38L (IntAct) [PMID 30108113]; TOR1AIP2 (BioGRID) [PMID 37689310]; USE1 (IntAct) [PMID 19369418]; USP7 (BioGRID) [PMID 25925205].